# ZNF639 (zinc finger protein 639)

Organism: Homo sapiens
Source: ChEA3 tissue library, heart
Content: genes co-expressed with the factor in samples of this tissue

Co-expressed genes (300):
KBTBD6, KAT7, CRLF3, SLC9A6, AFTPH, APLF, PRDM5, SNX14, NUP54, FBXO30, SLC11A2, CC2D2A, ADGRA3, SPAG16, ZNF584, ZNF350, HERC2P9, QTRT2, ZNF112, SLC35D4, OLA1P3, NECTIN3, ELP1, CEP128, CDC73,
KATNBL1, SNW1, STPG1, TMEM218, CCDC82, MLLT3, HTN1, PKN2, CYP27C1, SLC35E2A, SLC14A2, ABHD1, RSKR, RIOX2, LEO1, CREBZF, MAPK1, SYK, TRPV3, STAMBP, SLAMF6, VTA1, WRNIP1, SLC6A20, C7orf25,
FAM227B, RGL4, NIF3L1, SPATA33, PACC1, DNALI1, OPRK1, NCR3LG1, SLC10A6, SLC25A38, GLB1L3, TESK2, CCHCR1, ZNF177, MED19, CTNNA2, FAM186B, TRPM8, AMER2, DPY19L2P3, SH2D4B, MYBL1, ZNF239, HOXA11, BSN,
CUX2, MIA2, MARF1, RP11-713H12.2, TTLL11, NWD1, ELMOD1, HOOK3, CIAO1, GP1BA, FPR2, PARP15, DYNC2I1, RP11-334L9.1, HOMER2, SLC13A3, RP11-482L11.1, GLRA4, RPSAP52, RP4-673D20.3, SCRN3, WNT4, RGSL1, CALHM4, MCHR1,
GPR88, BANK1, AC018442.1, DHRS2, RPL23AP75, NMUR2, WDR87, COL6A5, RP11-578F21.4, DRC1, MARK2P17, FKBP1C, RP11-209D20.2, FEN1P1, RP11-359P18.7, RP11-146F11.3, OR2T3, OR5M7P, PTPN6, HSPA8P5, KRT8P13, KRT8P21, AC009120.8, GPR32, FAM170A,
OR10G9, GOLM2P1, HDGFL1, SLC25A1P1, VN1R64P, OR2T34, DBX1, KRT8P34, MUCL1, CYP4F22, KRT83, RP11-510M2.4, KRT8P37, SYCN, KRT8P42, ESPNL, ADAMTS7P3, NFATC1, RSAD2, KRT8P50, SORCS2, TAGAP, PLPP2, KXD1, OSM,
LRAT, TTLL10, DIP2A, RB1CC1, STX11, F2, GMEB2, SLC7A4, ZNF596, TLCD3B, LRRC8C, EVC2, ADAMTS17, SEC14L4, LRRC37A2, PPP1R1B, RBP5, CHRNB2, AGPAT3, H4C1, NFKBID, RTN4RL2, BPTF, FOXD1, B4GALNT2,
ALOX5AP, SNX20, PABPC5, THSD1, APBA1, NACAD, MRPS5, PTPRN2, RNF19B, EPHB6, CFI, SLC25A25, PANK2, RPH3AL, CPT1C, IDH3B, SAMD9, LBX2, RUBCN, PXK, TRAPPC4, CACTIN, MAPK13, PRKCD, STK31,
ZNF414, CLEC16A, KDM5A, NEDD4L, TMEM200C, WDFY4, OSBP2, MOB2, ELFN1, KLHL29, STAG3L2, RIC3, NPTXR, EEF1E1, INTS7, GRID2, RGS2, TBC1D1, BIN2, RASSF2, FIGNL2, CHST14, AKAP9, BOD1L1, GCOM1,
NANOG, ZNF513, RIN2, SALL4P5, CDR2, GTPBP1, WDR72, ERCC6, ZMIZ2, CSK, NUP42, CYP4F29P, SMAD7, UVRAG, AFF4, KRT8P46, DENND5B, ZNF280D, RAB3D, SCNM1, MC1R, CDC14B, BLTP1, TARBP2, RPGR,
SIK2, EDC4, UBE3B, SETD5, SRGAP2B, PKD1P6, EPHA4, PCNX1, TRAF4, CAT, TMTC1, RBMS2, RNF213, ACTR10, IRX3, HCLS1, RASEF, C5AR1, PPP2R2A, NR3C1, GTF2E2, IFIT2, DHX38, FAM184A, TRIM47,
ZDHHC18, MTCL2, FEN1, AC087499.5, KEAP1, KIF1B, DAPK3, IKZF3, NAB2, CYP17A1, PIAS2, KIF3C, GPALPP1, PEX13, FKBP1A, ALG1L1P, XAF1, NUFIP2, FAR2P1, DDX6, ELF2, MTR, PEAK1, ANP32A, PTK2
